Organism: Homo sapiens
Source: Alliance of Genome Resources disease annotations
Evidence codes: IAGP association of genotype and phenotype

Associated genes (1):
- PTPN11 (protein tyrosine phosphatase non-receptor type 11): implicated, IAGP

Disease: metachondromatosis
An osteochondrodysplasia characterized by the presence of both multiple multiple enchondromas and exostoses that has material basis in heterozygous mutation in the PTPN11 gene on chromosome 12q24.13.
Identifier: DOID:0111512
Synonyms: METCDS
Parent terms: is a hereditary multiple exostoses; is a Bone Neoplasms
